# establishment of mitotic sister chromatid cohesion

Organism: Dictyostelium discoideum
Source: Gene Ontology annotations
Aspect: biological process
Evidence codes: IBA biological aspect of ancestor

The process in which the sister chromatids of a replicated chromosome become joined along the entire length of the chromosome during S phase during a mitotic cell cycle.

Genes annotated directly (2):
- DDB_G0283099 (HEAT repeat-containing protein): involved in, IBA
- DDB_G0274275 (hypothetical protein): involved in, IBA

Identifier: GO:0034087
Parent terms: is a establishment of sister chromatid cohesion; is a mitotic cell cycle process; part of mitotic sister chromatid cohesion
